Organism: Homo sapiens
Source: Probes & Drugs

Targets (7):
- ADRA1A (adrenoceptor alpha 1A): biochemical pActivity 6.67
- ADRA1B (adrenoceptor alpha 1B): biochemical pActivity 6.67
- ADRA1D (adrenoceptor alpha 1D): biochemical pActivity 6.67
- DRD2 (dopamine receptor D2): biochemical pActivity 9.09; cellular pActivity 7.98
- DRD3 (dopamine receptor D3): cellular pActivity 8.62
- DRD4 (dopamine receptor D4): cellular pActivity 6.94
- HTR1A (5-hydroxytryptamine receptor 1A): biochemical pActivity 7.65

Compound: (R)-2-(Benzylamino-methyl)-chroman-7-ol
